Organism: Homo sapiens
Source: Harmonizome dataset DISEASES Text-mining Gene-Disease Association Evidence Scores
Set type: disease
Association: gene-disease associations from automated text-mining of biomedical literature
Measurement: association by text-mining

Genes (24):
ADAMTS10, ADAMTSL2, ADAMTS17, FBN1, ADAMTSL4, LTBP3, FYRD1, LTBP2, PAPLN, FBN3, ADAMTS20, SUOX, MMP25, FBN2, LTBP1, ADAMTS1, ADAMTS4, FURIN, ADAMTS2, TGFBR2, CBS, SMAD4, ADAMTS13, SMAD2

Gene set: weill-marchesani syndrome
An autosomal genetic disease characterized by short stature, bachycephaly and other facial abnormalities, brachydactyly, joint stiffness and distinctive ocular abnormalities. (Human Disease Ontology, DOID_0050475)
